# nucleoside deoxyribosyltransferase activity

Organism: Schizosaccharomyces pombe
Source: Gene Ontology annotations
Aspect: molecular function
Evidence codes: ISM sequence model

Catalysis of the reaction: 2-deoxy-D-ribosyl-base1 + base2 = 2-deoxy-D-ribosyl-base2 + base1.

Genes annotated directly (1):
- SPOM_SPCC191.05C (nucleoside 2-deoxyribosyltransferase): enables, ISM

Identifier: GO:0050144
Parent terms: is a pentosyltransferase activity
